PMC9513395-fonc-12-925537.nxml--STAT4 STAT4
Homo sapiens, Enrichr library Rummagene transcription factors

Study: PMC9513395
Set type: gene sets mined from supplementary tables of open-access papers
Resource: https://rummagene.com/

Genes (12):
RASAL3, SLFN12L, AKNA, CD6, SLFN12, CD40LG, NLRC3, SLA2, CLEC2D, LY9, SLAMF6, SAMD3
